Organism: Mus musculus
Source: MSigDB 2026.2.Mm, Mammalian Phenotype Ontology

Members (36):
Agrn Agtpbp1 Arhgap10 Atp7a Cfap276 Chkb Clcn1 Cln6 Ctsf Eef1a2 Gabpb1 Galc Gria2 Ighmbp2 Lama2 Lamc1 Lrrc8a Ltn1 Lyst Mapt Met Morc2a Ncor2 Ndrg1 Plaa
Plp1 Psap Qki Scn8a Slc12a6 Smn1 Spart Sptbn4 Syne1 Ubap1 Usp14

Gene set: MP_HINDLIMB_PARESIS
mild loss of strength in one or both of the hindlimbs
Exact source: MP:0031204
